GO term: regulation of heart rate
Species: Mus musculus
Database: Gene Ontology annotations
Description: Any process that modulates the frequency or rate of heart contraction.
Identifier: GO:0002027
Synonyms: cardiac chronotropy; regulation of heart contraction rate; regulation of rate of heart contraction
Parent terms: is a regulation of heart contraction; is a regulation of biological quality
Child terms with annotated genes: regulation of heart rate by chemical signal (6); negative regulation of heart rate (15); positive regulation of heart rate (33); regulation of heart rate by cardiac conduction (37)
Aspect: biological process
Evidence codes: IBA biological aspect of ancestor; IDA direct assay; IEA electronic annotation; IGI genetic interaction; IMP mutant phenotype; ISO sequence orthology; ISS sequence or structural similarity

Genes annotated directly (36):
- Kcnj8 (potassium inwardly-rectifying channel, subfamily J, member 8): acts upstream of or within, IMP PMID:29666184
- Slc1a1 (solute carrier family 1 (neuronal/epithelial high affinity glutamate transporter, system Xag), member 1): involved in, IMP PMID:23361868
- Shox2 (SHOX homeobox 2): acts upstream of, IMP PMID:19166829
- Cacna1g (calcium channel, voltage-dependent, T type, alpha 1G subunit): acts upstream of or within, IMP PMID:16690884
- Mdm2 (MDM2 proto-oncogene): acts upstream of or within, IGI with Mdm4 PMID:22821713 | involved in, IEA
- Tmem161b (transmembrane protein 161B): involved in, IMP PMID:33597309
- Snta1 (syntrophin, acidic 1): involved in, ISO
- Popdc1 (popeye domain cAMP effector 1): acts upstream of or within, IMP PMID:22354168
- Irx5 (Iroquois homeobox 5): acts upstream of or within, IMP PMID:16239150
- Mc3r (melanocortin 3 receptor): involved in, ISO; IEA
- Dmd (dystrophin, muscular dystrophy): involved in, IMP PMID:20080623; IEA; ISO
- Drd2 (dopamine receptor D2): acts upstream of or within, IMP PMID:11566895
- Tnni3k (TNNI3 interacting kinase): involved in, IMP PMID:23236294; IEA
- Ryr2 (ryanodine receptor 2, cardiac): involved in, IDA PMID:17872467; IMP PMID:17872467; IEA; ISO
- Fkbp1b (FK506 binding protein 1b): acts upstream of or within, IMP PMID:16672364
- Pmch (pro-melanin-concentrating hormone): involved in, ISO
- Sema3a (sema domain, immunoglobulin domain (Ig), short basic domain, secreted, (semaphorin) 3A): acts upstream of or within, IMP PMID:17417650
- Oxt (oxytocin): involved in, ISO; IEA
- Mdm4 (MDM4 regulator of p53): acts upstream of or within, IGI with Mdm2 PMID:22821713 | involved in, IEA
- Myh6 (myosin, heavy polypeptide 6, cardiac muscle, alpha): acts upstream of or within, IMP PMID:9541509 | involved in, IEA; ISO
- Agt (angiotensinogen): involved in, ISO
- Ednra (endothelin receptor type A): involved in, IGI with Ednrb PMID:16399858; IMP PMID:16399858
- Slc8a1 (solute carrier family 8 (sodium/calcium exchanger), member 1): involved in, IMP PMID:10967099
- Scn5a (sodium channel, voltage-gated, type V, alpha): involved in, IBA; IEA; ISO
- Calca (calcitonin/calcitonin-related polypeptide, alpha): acts upstream of or within, IMP PMID:11717154
- Scn10a (sodium channel, voltage-gated, type X, alpha): involved in, IBA; IEA; ISO
- Kcnq1 (potassium voltage-gated channel, subfamily Q, member 1): involved in, IMP PMID:20368164
- Casq2 (calsequestrin 2): involved in, IMP PMID:16932808; IEA; ISO
- Popdc2 (popeye domain containing 2): acts upstream of or within, IMP PMID:22354168 | involved in, ISO
- Pde4d (phosphodiesterase 4D, cAMP specific): involved in, IMP PMID:16213210
- Hcn4 (hyperpolarization-activated, cyclic nucleotide-gated K+ 4): involved in, ISS; IEA; ISO
- Ednrb (endothelin receptor type B): involved in, IGI with Ednra PMID:16399858; IMP PMID:16399858
- Cacna1e (calcium channel, voltage-dependent, R type, alpha 1E subunit): acts upstream of or within, IMP PMID:14976402
- Mybpc3 (myosin binding protein C, cardiac): acts upstream of or within, IMP PMID:10532952
- Ank2 (ankyrin 2, brain): involved in, IMP PMID:18832177; ISO
- Epas1 (endothelial PAS domain protein 1): acts upstream of or within, IMP PMID:9808618

Genes annotated directly: involved in, IEA; ISO (7):
Calm3 Cav3 Calm2 Calm1 Myh7 Hrc Gpd1l

Complexes and other annotated entities (1):
- Ryanodine 2 complex: involved in, IDA PMID:17872467

Further genes annotated to more specific terms (74):
Gja5 Cartpt Ctnna3 Adrb1 Ada Nos1ap Ptpn1 Rrad Kcnj2 Srebf1 Gch1 Ace Scn4b Gjd3 Tnf Scn1b Nmu Kcne5 Sri Atp5pf Tpm1 Akap9 Crhr2 Scn2b Adra1a
Jup Tac1 Adra1b Dsc2 Adm Isl1 Tacr3 Cacna1d Nppa Avpr1a Src Sptbn4 Adm2 Kcnd3 Scn3b Kcne2 Cacnb2 Uts2 Ffar3 Rgs4 Dsg2 Sirt1 Agtr2 Kcnj5 Edn1
Pik3r1 Edn3 Cacna1c Pkp2 Chrna7 Trpv1 Hey2 Kcne4 Dsp Apln Spx Pln Npff Kcne3 Kcna5 Cacna2d1 Trpm4 Edn2 Kcnh2 Cav1 Rbfox2 Kcne1 Chrm3 Bin1
